# diacylglycerol biosynthetic process

Organism: Xenopus laevis
Source: Gene Ontology annotations
Aspect: biological process
Evidence codes: ISS sequence or structural similarity

The chemical reactions and pathways resulting in the formation of diacylglycerol, a glyceride in which any two of the R groups (positions not specified) are acyl groups while the remaining R group can be either H or an alkyl group.

Genes annotated directly (1):
- dgat2.L (diacylglycerol O-acyltransferase 2 L homeolog): acts upstream of or within, ISS

Identifier: GO:0006651
Synonyms: diacylglycerol anabolism; diacylglycerol biosynthesis; diacylglycerol formation; diacylglycerol synthesis; diglyceride biosynthesis
Parent terms: is a diacylglycerol metabolic process; is a acylglycerol biosynthetic process
